# FOXO1 (forkhead box O1)

Organism: Homo sapiens
Source: ChEA3 tissue library, all tissues
Content: genes co-expressed with the factor in samples of this tissue

Co-expressed genes (300):
AC090945.1, GLCCI1, RP11-286H14.4, TDRD7, RP11-274J2.1, METTL3, PUM2, LUZP6, ZNF212, CTD-2207O23.3, HMGB3P17, RP11-534L6.3, VAMP7, ELMO1, ZNF77, NLRP6, AC069282.6, RP11-974F13.1, LIPJ, GLB1L, FBH1, CNOT6L, CD5, ICOS, IFT88,
DNPEP, MICAL1, AP000344.4, NFATC1, LCK, INTS12, VCPIP1, CH507-9B2.9, ZDHHC2, HECA, ITK, C19orf38, AEBP2, SLC30A8, NPM1P19, ZMYM2, CRIPT, ZNF548, IFI16, MYLIP, CTC-308K20.3, RLIMP1, PROZ, TPD52, VPS33A,
ETS1, RABGAP1L, EFCC1, COQ10B, RPSAP45, LIMD2, DYRK2, TPT1, TAPT1, GBP2, RARS1, DENND1C, SERBP1P1, MIS18BP1, NFATC3, RPS4XP14, STRBP, NLRC5, BRF2, QPCT, PALS2, TBC1D4, ZNF775, IKZF1, C2CD4A,
CYLD, RP1-140K8.2, HIPK3, POFUT4, MAP3K2, EPYC, SLC4A1AP, ALKBH3, COPB2, RP11-104G3.2, TRAV20, BICRAL, CCDC69, ISCA1, RPSAP14, DYNLT3, HELZ, NANOG, PTEN, YPEL2, EMC2, MAP3K1, PIK3IP1, TRIM17, USP16,
ZNF558, IBTK, SCGN, KLF2, SCGB2A1, PDCD4, NPM1P6, CARD11, AKAP13, MTPN, EEIG1, RBL2, FOXN3, IPO8P1, VPS13C, EWSR1, LYSMD2, BICDL1, MAP7, UGP2, FBXL3, PDE3B, PNRC1, BTG2, NPM1P34,
TSPYL1, RPL5P11, L1TD1, SPOCK2, ZNF277, TRIM22, RP11-147I3.1, JMJD1C, AKNA, CRISPLD2, R3HCC1L, RP11-436H11.1, INO80D, ZBED3, RUNX2, TNFRSF10A, RBM12B, UTRN, GXYLT2, PRKCH, TC2N, TRBV7-8, ABCC8, ERO1B, RPL15P1,
CLPX, SFRP4, SSH2, RP11-52B19.10, SNX29, PTPN2P2, WIPF1, SLC39A9, NUP35, RPSAP49, ELK4, ARHGAP45, CDC42SE2, IL21, CCDC88C, PLCL2, C12orf42, METTL18, GVINP1, FHL3, SMAP2, MAK16, GAGE12B, ZNF18, ATM,
HSF5, TEX30, IKZF3, RIC8A, PER1, CARMIL2, SYPL1, CRIPTO, SUSD6, PLAGL1, ITGA4, AC125232.1, TERF1, SETD1B, RIOK2, PHC1P1, RICTOR, IL6ST, RESF1, RPS27AP1, CYP2R1, NLRC3, KLF9, STK4, GCA,
INS, IL7R, RPS12P28, TMEM26, CD6, FLI1, JADE1, CD37, SHISAL2B, IL4R, KIAA0040, SCG5, CYTH1, USP44, PRDX3, CTB-133G6.1, SIN3A, SKIL, PFKFB2, RIN2, BTAF1, ITM2B, RP11-221H10.2, GLS, SORL1,
RP11-259F16.3, SMG1P5, AP5S1, ATF1, SMG1, RPS15AP1, NFATC2, PSMC1P5, ROCK1, MIER1, BCL2, KLF13, SSR1, TMSB10P1, NPM1P18, C2CD4B, AC006116.14, TMC8, LUM, EID3, GNA13, EOGT, PTGDR2, CTC-329H14.1, RPL30P14,
G6PC2, RORA, PATJ, RCAN3, PHC1, PHACTR2, EEFSEC, WT1, TAGAP, AC097374.2, FGD5, UBR2, PHC3, TSC22D3, TRAPPC6B, USF3, USP25, MTREX, SYT10, FNIP1, HMGB1P10, APOL6, HOXA3, SCTR, USO1,
PTPN20, MAGEB3, RPS4XP11, CYP4V2, RP4-595K12.1, TAF9B, GPX3, SASH3, MYCBP2, PLEKHA2, VRTN, KANSL1L, CRIPTO3, RMI1, PTPRC, C1orf74, PIK3CD, IL18, RASSF5, STAT5B, CD247, RP11-290O12.1, RP11-134G8.6, TRANK1, SLC7A8
